Organism: Homo sapiens
Source: DSigDB
Evidence: PubChem bioassay activity

Targets (37):
- CYP19A1 (cytochrome P450 family 19 subfamily A member 1): Potency 29.8493 uM
- MRGPRX1 (MAS related GPR family member X1)
- CHRM1 (cholinergic receptor muscarinic 1)
- HTR1A (5-hydroxytryptamine receptor 1A)
- MDM4 (MDM4 regulator of p53)
- MDM2 (MDM2 proto-oncogene)
- OXTR (oxytocin receptor)
- HTR1D (5-hydroxytryptamine receptor 1D)
- DRD1 (dopamine receptor D1): Potency 12.5893 uM
- DRD2 (dopamine receptor D2)
- HTR2A (5-hydroxytryptamine receptor 2A)
- ESR1 (estrogen receptor 1): Potency 8.4852 uM; Ratio Potency (uM) 12.6958 uM
- HIF1A (hypoxia inducible factor 1 subunit alpha): Potency 25.1189 uM
- CHRM5 (cholinergic receptor muscarinic 5)
- DRD3 (dopamine receptor D3)
- AVPR1A (arginine vasopressin receptor 1A)
- ABCB1 (ATP binding cassette subfamily B member 1)
- CYP1A2 (cytochrome P450 family 1 subfamily A member 2)
- HTR2B (5-hydroxytryptamine receptor 2B)
- S1PR3 (sphingosine-1-phosphate receptor 3)
- CRHBP (corticotropin releasing hormone binding protein)
- MCOLN3 (mucolipin TRP cation channel 3)
- CYP2D6 (cytochrome P450 family 2 subfamily D member 6 (gene/pseudogene)): Potency 1.0 uM; Potency 1.5849 uM; Potency 2.5119 uM
- KCNQ1 (potassium voltage-gated channel subfamily Q member 1)
- GNA15 (G protein subunit alpha 15)
- HTR7 (5-hydroxytryptamine receptor 7)
- CHRM4 (cholinergic receptor muscarinic 4)
- CRHR2 (corticotropin releasing hormone receptor 2)
- TAAR1 (trace amine associated receptor 1)
- NPBWR1 (neuropeptides B and W receptor 1)
- CYP2C19 (cytochrome P450 family 2 subfamily C member 19): Potency 6.3096 uM
- HCRTR1 (hypocretin receptor 1)
- HTR2C (5-hydroxytryptamine receptor 2C)
- MCOLN1 (mucolipin TRP cation channel 1)
- NFE2L2 (NFE2 like bZIP transcription factor 2): Ratio Potency (uM) 2.46358 uM; Potency 2.9847 uM
- AR (androgen receptor): Potency 6.6824 uM; AR Potency (uM) 7.21552 uM; Potency 23.9145 uM
- TRHR (thyrotropin releasing hormone receptor)

Compound: spiperone
